Gene list: negative regulation of intrinsic apoptotic signaling pathway by p53 class mediator
Species: Homo sapiens
Database: Harmonizome dataset GO Biological Process Annotations
Description: Any process that stops, prevents or reduces the frequency, rate or extent of intrinsic apoptotic signaling pathway by p53 class mediator. (Gene Ontology, GO_1902254)
Link: http://amigo.geneontology.org/amigo/term/GO:1902254
Set type: biological process
Association: gene-biological process associations from curated gene annotations
Measurement: association by literature curation

Genes (16):
BCL2L12, BDKRB2, CD44, CD74, ELL3, ING2, KDM1A, MIF, MUC1, RRM2B, RRN3, SIRT1, TAF9, TAF9B, TRIAP1, ZNF385A
